GCK (Homo sapiens): relations recorded in curated interaction databases

GCK interacts with AGL (BioGRID) [PMID 26344197]; ERBB3 (IntAct) [PMID 31585087]; FYN (IntAct) [PMID 31585087]; GCKR (IntAct/BioGRID/HPRD) [PMID 9000692, 10601273, 11522786, 22038520, 26620281, 32296183]; GMIP (BioGRID) [PMID 26344197]; INS (HPRD) [PMID 12101177]; LRP4 (IntAct) [PMID 31585087]; PCNA (BioGRID) [PMID 20849852]; PFKFB1 (IntAct) [PMID 11522786]; PFKFB2 (BioGRID/HPRD) [PMID 11522786]; PFKFB3 (BioGRID) [PMID 22028181]; PPP4R3B (BioGRID) [PMID 26344197]; RET (IntAct) [PMID 31585087]; SPDYE4 (IntAct/BioGRID) [PMID 32296183]; UGP2 (BioGRID) [PMID 26344197].